Organism: Homo sapiens
Source: Harmonizome dataset GeneSigDB Published Gene Signatures
Set type: PubMedID
Association: gene-PubMedID associations by PubMedID of publication reporting gene signature
Measurement: association by data aggregation

Genes (28):
- MGMT (O-6-methylguanine-DNA methyltransferase)
- GREM1 (gremlin 1, DAN family BMP antagonist)
- GRAP (GRB2 related adaptor protein)
- AGAP1 (ArfGAP with GTPase domain, ankyrin repeat and PH domain 1)
- NOS1 (nitric oxide synthase 1)
- MAD1L1 (mitotic arrest deficient 1 like 1)
- LMF1 (lipase maturation factor 1)
- SLC25A11 (solute carrier family 25 member 11)
- NRG2 (neuregulin 2)
- ASMTL (acetylserotonin O-methyltransferase like)
- ATP2B2 (ATPase plasma membrane Ca2+ transporting 2)
- PAX8 (paired box 8)
- GALNT17 (polypeptide N-acetylgalactosaminyltransferase 17)
- CTNNA2 (catenin alpha 2)
- FARS2 (phenylalanyl-tRNA synthetase 2, mitochondrial)
- H3C7 (H3 clustered histone 7)
- RAB11FIP4 (RAB11 family interacting protein 4)
- TEAD2 (TEA domain transcription factor 2)
- SMOC2 (SPARC related modular calcium binding 2)
- SOCS3 (suppressor of cytokine signaling 3)
- FZD2 (frizzled class receptor 2)
- BMP7 (bone morphogenetic protein 7)
- RPTOR (regulatory associated protein of MTOR complex 1)
- DIRAS2 (DIRAS family GTPase 2)
- ADAMTS8 (ADAM metallopeptidase with thrombospondin type 1 motif 8)
- ANKRD13C-DT (ANKRD13C divergent transcript)
- PEX14 (peroxisomal biogenesis factor 14)
- MICAL3 (microtubule associated monooxygenase, calponin and LIM domain containing 3)

Gene list: 17254359-Table2
Study: PMID:17254359
Link: http://genesigdb.org/genesigdb/signaturedetail.jsp?signatureId=17254359-Table2
